Organism: Homo sapiens
Source: Enrichr library Rare Diseases GeneRIF ARCHS4 Predictions
Set type: genes associated with a disease
Resource: https://www.ncbi.nlm.nih.gov/gene/about-generif

Genes (200):
ABLIM2 ABRA ACHE ACTA1 ACTN2 ACTN3 ADSS1 AGL ALPK3 AMPD1 ANKRD2 ANKRD23 APOBEC2 ART1 ART3 ASB10 ASB11 ASB2 ATP1A2 ATP2A1 ATP2B2 BIN1 C10orf71 CA3 CACNA1S
CACNB1 CACNG1 CALM1 CALML6 CAMK2A CAMK2B CAND2 CAP2 CARNS1 CASQ1 CAVIN4 CH17-472G23.4 CKM CKMT2 CLCN1 CLCN4 CLIC5 CMYA5 COBL COQ8A CORO6 COX6A2 CSRP3 DHRS7C DTNA
DUSP13B DUSP26 DUSP29 ENO3 FAIM2 FBP2 FBXO40 FHL1 FHL3 FITM1 FXYD1 FYCO1 GNAO1 GPD1L GPRC5B HHATL HJV HSPB8 IDS IL17D JPH1 JPH2 KBTBD12 KCNC1 KCNJ11
KCNJ12 KCNJ9 KCNT1 KIAA0513 KIF5A KLHL38 KLHL40 KLHL41 LDB3 LMOD2 LRRC14B LRRC2 LRRC20 LRRC39 MAPRE3 MB MSS51 MTURN MYADML2 MYBPC1 MYBPC2 MYF6 MYH1 MYH2 MYL1
MYL11 MYLK2 MYO18A MYO18B MYOM1 MYOM2 MYOM3 MYOT MYOZ1 MYOZ3 MYPN NAPB NDRG2 NEB NEURL1 NRAP NT5C1A OBSCN OPTN PACSIN3 PADI2 PDE4DIP PDLIM3 PEBP4 PERM1
PFKFB1 PFKM PGAM2 PGM1 PLPP7 PPDPFL PPFIA4 PPP1R3A PPP1R3C PPP3CB PRKAG3 PROB1 PYGM RBFOX1 RBM24 RP11-451G4.2 RP11-766F14.2 RPL3L RPL7P3 RTN2 RYR1 SCN1B SCN2B SCN4A SEMA6C
SGCA SGCG SH3BGR SHISA4 SLC12A5 SLC25A4 SLN SMCO1 SMPX SMTNL1 SMTNL2 SMYD1 SNAP25 SNTA1 SPEG SRL SRPK3 STAC3 STYXL2 SVIL SYNPO SYNPO2L SYPL2 TACC2 TCAP
TCEA3 TEF THRA TMEM38A TMEM52 TMOD4 TNNC1 TNNC2 TNNI1 TNNI2 TNNT1 TNNT3 TPPP TRDN TRIM54 TTN TXLNB UCP3 UNC45B USP13 VGLL2 WI2-1896O14.1 XIRP2 YIPF7 ZBTB47

Set: Thyrotoxic periodic paralysis
